Gene list: MP:0009331 absent primitive node
Species: Mus musculus
Database: Enrichr library MGI Mammalian Phenotype 2017
Set type: genes associated with a phenotype

Genes (15):
Fgf8 Foxh1 Nsd1 Sall4 Zic3 Amn Mixl1 Smad2 Lefty2 Htt Eomes Rps6ka6 Pofut2 Foxa2 Wnt3
